Organism: Mus musculus
Source: MSigDB 2026.2.Mm, GO biological process

Members (6):
Cst3 Timp3 Fap Reck Dpp4 Gdpd2

Set: GOBP_NEGATIVE_REGULATION_OF_EXTRACELLULAR_MATRIX_DISASSEMBLY
negative regulation of extracellular matrix disassembly
Exact source: GO:0010716
